# negative regulation of RIG-I signaling pathway

Organism: Canis lupus familiaris
Source: Gene Ontology annotations
Aspect: biological process
Evidence codes: IBA biological aspect of ancestor; IEA electronic annotation

Any process that stops, prevents, or reduces the frequency, rate or extent of the RIG-I signaling pathway.

Genes annotated directly (7):
- DHX58 (DExH-box helicase 58): involved in, IBA; IEA
- GPATCH3 (G-patch domain containing 3): involved in, IEA; IBA
- NLRX1 (NLR family member X1): involved in, IBA
- NPLOC4 (NPL4 homolog, ubiquitin recognition factor): involved in, IEA
- RNF125 (ring finger protein 125): involved in, IEA
- SEC14L1 (SEC14 like lipid binding 1): involved in, IBA; IEA
- UFD1 (ubiquitin recognition factor in ER associated degradation 1): involved in, IEA

Identifier: GO:0039536
Synonyms: negative regulation of DDX58 signaling pathway; negative regulation of retinoic acid inducible gene I signaling pathway; negative regulation of RIG-I signalling pathway
Parent terms: is a negative regulation of cytoplasmic pattern recognition receptor signaling pathway; is a regulation of RIG-I signaling pathway
Regulates: negatively regulates RIG-I signaling pathway
